Organism: Homo sapiens
Source: KEA3, mentha library
Content: binding partners from mentha

Interacting proteins (32):
APP, ARIH2, BCAR1, BIRC2, CASP3, CAV1, CC2D1B, CLNK, COPS8, CRK, EGFR, ELP1, ERBB2, FBXO25, HSP90AA1, HSP90AB1, KIZ, PAK1, PDCD2L, PIM1, PKM, PRDM1, PTK2, PTPN21, PTPRD,
RAP1A, RUFY1, RUFY2, SRC, STAT3, TP53, WDR45B

Kinase: BMX (BMX non-receptor tyrosine kinase)
